Rocaglamide
Homo sapiens, DSigDB

Evidence: PubChem bioassay activity

Targets (14):
- NR2E3 (nuclear receptor subfamily 2 group E member 3)
- TDP1 (tyrosyl-DNA phosphodiesterase 1): Potency 0.0073 uM; Potency 0.0092 uM
- NFE2L2 (NFE2 like bZIP transcription factor 2): Potency 0.0146 uM; Potency 0.0206 uM
- NCOA2 (nuclear receptor coactivator 2)
- MITF (melanocyte inducing transcription factor)
- NCOA3 (nuclear receptor coactivator 3)
- NR2F2 (nuclear receptor subfamily 2 group F member 2)
- NCOA1 (nuclear receptor coactivator 1)
- PRNP (prion protein (Kanno blood group))
- EPAS1 (endothelial PAS domain protein 1)
- NR5A1 (nuclear receptor subfamily 5 group A member 1)
- NR5A2 (nuclear receptor subfamily 5 group A member 2)
- CFTR (CF transmembrane conductance regulator)
- PAX8 (paired box 8)
